Gene list: PMC6298990-41598 2018 36184 MOESM4 ESM.xlsx-Sheet1-TP73 TP73
Species: Homo sapiens
Database: Enrichr library Rummagene transcription factors
Study: PMC6298990
Set type: gene sets mined from supplementary tables of open-access papers
Resource: https://rummagene.com/

Genes (362):
A1CF, ABL1, ACVR1B, ADAR, ADARB1, AFDN, AFF2, AGO1, AGO2, AGO3, AGO4, AICDA, AKT1, AKT2, AKT3, ALK, AMER1, APC, APOBEC1, APOBEC2, APOBEC3B, APOBEC3D, APOBEC3F, APOBEC3G, APOBEC3H,
APOBEC4, AR, ARID1A, ARID1B, ARID2, ASH1L, ASXL1, ATM, ATN1, ATP10B, ATR, ATRX, AURKA, AURKB, AURKC, AXIN1, B2M, BAP1, BCL2, BCOR, BCR, BID, BRAF, BRCA1, BRCA2,
BRIP1, BTK, CARD11, CARM1, CASP8, CBFB, CBL, CCND1, CCNE1, CCR2, CDC73, CDH1, CDK12, CDK4, CDK6, CDKN1B, CDKN2A, CDKN2C, CHEK2, CIC, CIRBP, COL18A1, CREBBP, CRLF2, CSF1R,
CSMD3, CTCF, CTNNB1, CXCR4, CYLD, DALRD3, DAXX, DDIT4, DDR2, DICER1, DNMT1, DNMT3A, DNMT3B, DOT1L, DROSHA, DSPP, EGFR, EHMT2, EP300, EPHA10, EPHA3, EPHA5, EPHB6, ERBB2, ERBB3,
ERBB4, ESR1, ETV6, EZH1, EZH2, FAT4, FBXO4, FBXW7, FER1L5, FES, FGFR1, FGFR2, FGFR3, FGFR4, FLT3, FOXA1, FUBP1, GATA1, GATA2, GATA3, GLI1, GLI2, GLI3, GNA11, GNAQ,
GNAS, GPRIN2, GPS2, GRIN2A, H1-2, H3-3A, H3-5, H3C13, H3C14, H3C15, HAUS5, HCFC1R1, HES1, HEY1, HEY2, HGF, HMCN1, HNF1A, HRAS, HSBP1, HSF1, HSF2, HSF4, HSP90AA1, HSP90AA4P,
ID1, ID2, ID3, IDH1, IDH2, IGF1R, IKZF1, INHBA, INO80C, ITPKB, JAK1, JAK2, JAK3, JMJD1C, JMJD6, KCNQ2, KDM1A, KDM1B, KDM2A, KDM2B, KDM3A, KDM3B, KDM4A, KDM4B, KDM4C,
KDM4D, KDM4E, KDM4F, KDM5A, KDM5B, KDM5C, KDM6A, KDM6B, KDR, KEAP1, KIT, KLF4, KLHL6, KMT2C, KRAS, LATS1, LATS2, LLGL2, LMO1, LRFN4, LRP1B, LTK, LYSMD3, MAP2K1, MAP2K2,
MAP2K4, MAP3K1, MAPK8, MAPK9, MDM2, MDM4, MED12, MED23, MEN1, MET, MLH1, MPL, MSH2, MSH6, MST1, MST1L, MTOR, MUC16, MUC17, MUC4, MUC5B, MYB, MYCL, MYCLP1, MYCN,
MYD88, MYT1L, NCOA3, NCOR1, NEK10, NF1, NF2, NFE2L2, NKAIN4, NOTCH1, NOTCH2, NOTCH3, NOTCH4, NPM1, NRAS, NSD1, NSD2, NSD3, NTRK1, NTRK2, NTRK3, PAK3, PALB2, PAX5, PBRM1,
PDGFA, PDGFB, PDGFRA, PDGFRB, PGR, PHF6, PIK3CA, PIK3R1, PIP4K2C, PIWIL1, PLK1, PMS1, PMS2, POLB, POLI, PPEF1, PPP2R1A, PRDM1, PRDM14, PRDM2, PRDM7, PRDM9, PRKAA1, PRKAA2, PRMT1,
PRMT2, PRMT3, PRMT5, PRMT6, PRRX1, PTCH1, PTEN, PTK2B, PTPN11, PTPRD, RAD50, RAD51, RAD51B, RAD51C, RAD51D, RAD52, RAD54B, RAD54L, RAD54L2, RAF1, RASA3, RASGRF2, RB1, RET, RNF43,
ROR2, ROS1, RPGR, RUNX1, SAAL1, SCGB1C1, SCGB1C2, SETBP1, SETD2, SETD7, SF3B1, SKP2, SLC38A3, SLC66A1, SMAD2, SMAD4, SMARCA4, SMARCB1, SMO, SMYD3, SOS1, SOX9, SPOP, SRC, SRSF2,
STAG2, STK11, STK3, TARBP2, TBL1XR1, TBP, TBX3, TCF7L2, TEAD1, TEAD2, TEAD4, TET2, TGFBR2, TLE6, TMEM82, TNFAIP3, TP53, TP63, TP73, TRAF7, TSC1, TSHR, TTC5, TTN, U2AF1,
UBC, USH2A, VHL, WNT7A, WT1, WWTR1, XRCC2, XRCC3, YAP1, YES1, ZFP36L1, ZMYND19
